Organism: Xenopus laevis
Source: Gene Ontology annotations
Aspect: molecular function
Evidence codes: IEA electronic annotation; ISS sequence or structural similarity

Genes annotated directly (3):
- parp1.L (poly(ADP-ribose) polymerase 1 L homeolog): enables, ISS
- sap30l.L (SAP30-like L homeolog): enables, ISS
- sap30l.S (SAP30-like S homeolog): enables, ISS

Genes annotated directly: enables, IEA (5):
mllt6.L, smarca5.L, mllt10.S, mllt10.L, smarca5.S

Further genes annotated to more specific terms (6):
hmgn2.L, hmgn3.S, hmgn3.L, hmgn1.L, hmgn1.S, hmgn2.S

GO term: nucleosome binding
Binding to a nucleosome, a complex comprised of DNA wound around a multisubunit core and associated proteins, which forms the primary packing unit of DNA into higher order structures.
Identifier: GO:0031491
Parent terms: is a chromatin binding; is a protein-containing complex binding
Child terms with annotated genes: nucleosomal DNA binding (6)
